# positive regulation of fibroblast growth factor receptor signaling pathway

Organism: Xenopus laevis
Source: Gene Ontology annotations
Aspect: biological process
Evidence codes: IDA direct assay; IMP mutant phenotype

Any process that activates or increases the frequency, rate or extent of fibroblast growth factor receptor signaling pathway activity.

Genes annotated directly (2):
- ctnnb1.S (catenin beta 1 S homeolog): acts upstream of or within, IMP PMID:11290326
- inhbb.L (inhibin subunit beta B L homeolog): acts upstream of or within, IDA PMID:11880340

Identifier: GO:0045743
Synonyms: positive regulation of FGF receptor signaling pathway; positive regulation of FGF receptor signalling pathway; positive regulation of FGFR signaling pathway; up regulation of fibroblast growth factor receptor signaling pathway; up-regulation of fibroblast growth factor receptor signaling pathway; upregulation of fibroblast growth factor receptor signaling pathway
Parent terms: is a positive regulation of signal transduction; is a regulation of fibroblast growth factor receptor signaling pathway
Regulates: positively regulates fibroblast growth factor receptor signaling pathway
